mmu-miR-5101
Mus musculus, Enrichr library miRTarBase 2017

Set type: experimentally supported targets of a microRNA
Resource: http://mirtarbase.mbc.nctu.edu.tw/

Genes (167):
Nav1, Tent5a, Med13, Rpf2, Sparc, Efna5, Ctbp2, Six6, Ssr1, Ncoa7, Il5ra, St18, Hnrnpa0, Cd28, Usp2, Timm17b, Rgmb, Aurkb, Itih5, Bdnf, Rmi2, Xcr1, Cbfa2t3, Ndufaf7, Ranbp10,
Med16, Mtf1, Frmpd4, Mettl9, Pappa, Ube2c, Dusp8, Cldn1, Fhip2a, Gmip, Rad18, Gldn, Mtf2, Tenm2, Kitl, Timp2, Sppl2a, Arpc4, Npm3, Jakmip2, Spc24, Prlr, Cdh4, Nedd4l, Zfp280d,
Rpp14, Ago4, Tnrc6b, Serpinb8, Gabrb2, Slc35f3, Hyal1, Col8a1, Lypla1, Arhgef3, Fgd5, Pabir2, Fam168b, Zbtb35, Nfib, C12ORF56, Amer1, Tecpr2, Cd300a, Foxp2, Actn1, Gpr150, Cd55, Unc79, Tpm3,
Eif2s2, Map1a, Phf21a, Mtcl3, C8ORF34, Pigh, Ttk, Slc24a2, Nudt19, Enpp1, Gmeb1, Slc49a4, Synj1, Kcnc1, Prkd3, Mmp11, Rfx3, Slc7a1, Crebrf, Rtn3, Gprc5c, Asb7, Ptp4a2, Jakmip1, Runx2,
Sertad2, Kif23, Dusp3, Slc30a4, Rab8b, Tmed5, Ctnnd1, Cramp1, Brd8, Mau2, Daam1, Kctd14, Agl, Ptprg, Sack1e, Tspan18, Ildr2, Mphosph9, Wdr43, Slc7a14, Rufy2, Fam181b, Rprd2, Banp, Ark2c,
Mef2c, Elavl4, Baiap2, Dcc, Eps15, ZNF627, Dcun1d1, Camta1, Nab1, Hif1a, Mfhas1, F10, Pik3r3, Ppp2r5e, G3bp2, Gnal, Id1, Qki, C12ORF29, Rundc3b, Cgas, Fam111a, Egfr, Vsx1, Prtg,
Kif11, Sgpp2, Neurod2, Galntl6, Nr4a2, C17ORF75, Btg1, Arhgef2, Ddx11, Ccdc167, Mex3b, Atxn1, Rem1, Rcan2, Kif1c, Gtf2h2, Mthfd2
